dorsal lateral ganglionic eminence cell proliferation
Rattus norvegicus, Gene Ontology annotations

The multiplication or reproduction of dorsal lateral ganglionic eminence cells, resulting in the expansion of the cell population.

Identifier: GO:0022019
Parent terms: is a subpallium cell proliferation in forebrain; part of lateral ganglionic eminence cell proliferation
Aspect: biological process
Evidence codes: ISO sequence orthology

Genes annotated directly (1):
- Gabrb3 (gamma-aminobutyric acid type A receptor subunit beta 3): acts upstream of or within, ISO
